# response to oleic acid (GO:0034201)

Organism: Rattus norvegicus
Source: miEAA, GO Annotations indirect mature

microRNAs (1):
- rno-miR-34a-5p
